Organism: Homo sapiens
Source: Enrichr library Jensen TISSUES
Set type: genes or proteins expressed in a tissue or cell type
Resource: http://tissues.jensenlab.org/

Genes (14):
HOOK1, 28S, HSPBAP1, UBE2A, SETD1A, MT-CO1, ANTXR2, GSTO1, SETD2, SLC25A40, MT-ND1, PARVA, CRLF1, C6orf58

Set: Scolex
